regulation of fatty acid oxidation
Bos taurus, Gene Ontology annotations

Any process that modulates the frequency, rate or extent of fatty acid oxidation.

Identifier: GO:0046320
Parent terms: is a regulation of fatty acid metabolic process
Regulates: regulates fatty acid oxidation
Child terms with annotated genes: regulation of fatty acid beta-oxidation (11); positive regulation of fatty acid oxidation (8); negative regulation of fatty acid oxidation (6)
Aspect: biological process
Evidence codes: IEA electronic annotation

Genes annotated directly (1):
- MLYCD (malonyl-CoA decarboxylase): involved in, IEA

Further genes annotated to more specific terms (16):
- ABCB11 (ATP binding cassette subfamily B member 11)
- ABCD2 (ATP binding cassette subfamily D member 2)
- ACADVL (acyl-CoA dehydrogenase very long chain)
- AKT1 (AKT serine/threonine kinase 1)
- APPL2 (adaptor protein, phosphotyrosine interacting with PH domain and leucine zipper 2)
- ETFBKMT (electron transfer flavoprotein subunit beta lysine methyltransferase)
- GDF15 (growth differentiation factor 15)
- IRS1 (insulin receptor substrate 1)
- IRS2 (insulin receptor substrate 2)
- KLHL25 (kelch like family member 25)
- LONP2 (lon peptidase 2, peroxisomal)
- MTLN (mitoregulin)
- PLIN5 (perilipin 5)
- SIRT4 (sirtuin 4)
- TWIST1 (twist family bHLH transcription factor 1)
- TYSND1 (trypsin like peroxisomal matrix peptidase 1)
